Compound: PD085992
Species: Homo sapiens
Database: Probes & Drugs

Targets (14):
- PRKAB1 (protein kinase AMP-activated non-catalytic subunit beta 1): biochemical pActivity 5.76
- PAK1 (p21 (RAC1) activated kinase 1): biochemical pActivity 5.2
- DYRK1A (dual specificity tyrosine phosphorylation regulated kinase 1A): biochemical pActivity 7.4
- KDR (kinase insert domain receptor): biochemical pActivity 5.5
- MET (MET proto-oncogene, receptor tyrosine kinase): biochemical pActivity 5.6
- PIM1 (Pim-1 proto-oncogene, serine/threonine kinase): biochemical pActivity 8.4
- PIM2 (Pim-2 proto-oncogene, serine/threonine kinase): biochemical pActivity 7.36
- DAPK3 (death associated protein kinase 3): biochemical pActivity 7.53
- STK3 (serine/threonine kinase 3): biochemical pActivity 6.4
- PRKAA1 (protein kinase AMP-activated catalytic subunit alpha 1): biochemical pActivity 5.8
- RPS6KA3 (ribosomal protein S6 kinase A3): biochemical pActivity 5.5
- GSK3A (glycogen synthase kinase 3 alpha): biochemical pActivity 5.96
- CSNK2A1 (casein kinase 2 alpha 1): biochemical pActivity 6.0
- CSNK1D (casein kinase 1 delta): biochemical pActivity 5.4
